Disease: Glomus Tympanicum Tumor
Species: Homo sapiens
Database: Rat Genome Database disease ontology annotations
Description: A rare PARAGANGLIOMA involving the GLOMUS TYMPANICUM, a collection of chemoreceptor tissue adjacent to the TYMPANIC CAVITY. It can cause TINNITUS and conductive hearing loss (HEARING LOSS, CONDUCTIVE).
Identifier: DOID:9002539
Synonyms: Glomus Tympanicum Tumors
Parent terms: is a paraganglioma
Evidence codes: IEP expression pattern

Genes annotated directly (1):
- VEGFA (vascular endothelial growth factor A): IEP PMID:20030694
